Srf (serum response factor)
Rattus norvegicus, TFLink, small- and large-scale evidence

Targets (3):
- Acta1 (actin, alpha 1, skeletal muscle)
- Actb (actin, beta)
- Cryab (crystallin, alpha B)
